GO term: glycogenin glucosyltransferase activity
Species: Danio rerio
Database: Gene Ontology annotations
Description: Catalysis of the reaction: UDP-glucose + glycogenin = UDP + glucosylglycogenin. This first reaction is a self glucosylation. Further UDP-glucose goups are added to the [1,4-alpha-D-glucosyl](n) group of glycogenin until a length of about 5-13 residues.
Identifier: GO:0008466
Synonyms: 1,4alpha-glucan-protein synthase (UDP-forming) activity; alpha-1,4-glucan-protein synthase (UDP-forming) activity
Parent terms: is a UDP-glucosyltransferase activity
Aspect: molecular function
Evidence codes: IBA biological aspect of ancestor; IEA electronic annotation

Genes annotated directly (1):
- gyg2 (glycogenin 2): enables, IEA; IBA
